regulation of base-excision repair (GO:1905051)
Rattus norvegicus, miEAA, GO Annotations indirect mature

microRNAs (2):
rno-miR-7a-5p rno-miR-7b
